Organism: Homo sapiens
Source: ChEA3 tissue library, all tissues
Content: genes co-expressed with the factor in samples of this tissue

Co-expressed genes (300):
RCC2, ILF3, LIN28A, TCF3, TRIM71, POU5F1, ARID3B, JARID2, NUP210, CLDN6, KDM1A, LMNB1, ZSCAN10, NUS1, TRIM28, PODXL, HNRNPL, RNF44, CARM1, SF1, SEPHS1, FUS, PHC1, SMARCD1, LRRK1,
VRTN, KHSRP, MCM5, CARMIL2, DNMT3B, MYO1G, CBX2, POLE, HCFC1, PHC1P1, PFAS, UBTF, LIG1, DHX37, POLD1, DCAF15, ACIN1, EHMT1, PARP1, PRRC2A, PTBP1, NSD1, CIITA, GATAD2A, MYO9B,
PELP1, MCMBP, DOT1L, SMARCC1, EEF2, HNRNPD, WDFY4, PBX2, SFPQ, SPINDOC, FBXL19, HNRNPA0, EP400, CAD, RCOR2, RAPGEF1, SYMPK, SRRM2, MDN1, ATXN2L, SH3BP1, CARD11, INCENP, SLC7A3, CD19,
FCER2, LRRC7, LMNB2, CSK, HES3, POM121, SALL2, TNFRSF8, FNBP1, ZBTB12, PIK3R6, CCAR2, TNFRSF13C, CHD4, U2AF2, PPP6R1, PRR12, PAX5, CSNK1G2, SPN, REXO1, NACC1, POLR2A, PRMT1, NCKAP1L,
SEPTIN9, DAZAP1, CCDC88C, ARID1A, HTT, CD79A, LARGE2, CH507-9B2.1, SETD1A, HNRNPA3, DENND4B, TEAD2, KDM2A, SF3A2, NUP62, ACAP2, CYTH1, SRCAP, HNRNPA1, ZNF547, HNRNPUL1, BLK, SETD5, KHDRBS1, PRDM14,
EPHA1, CTB-50L17.10, IL21R, TMC6, TONSL, CECR2, BMF, CHERP, C13orf42, EHMT2, BCL2, PPAN-P2RY11, TCOF1, TRRAP, ZMYM3, HNRNPU, SF3A1, SYNGAP1, RPL13P4, MCM3AP, MAP4K1, MCM2, MCM4, NRROS, NOP53,
CNOT1, SREBF2, FZD7, IRF5, DOCK2, CD37, XAB2, HLA-DOA, GRK2, HYOU1, BAZ2A, NUP153, CLASRP, RUNX3, PTPN6, CCL22, PHRF1, STRN4, RFWD3, IRF8, CDC25A, FGD2, CYP2S1, GAK, SRRT,
USP7, CNOT8, BEND4, ABHD12B, PLCXD1, N4BP3, DDX11, KMT2B, SNRNP70, RAVER1, HNRNPM, NASP, ARHGAP45, SRSF2, LY75, DGKD, MYBBP1A, ZNF687, PIM2, GTPBP1, MTA2, PRKCSH, PABPC1, CHAF1A, CNOT3,
TCF20, EP300, MCM3, KIFC1, TAF15, ATXN7L3, IGF2BP1, PTK2B, DIDO1, PATZ1, GRK6, HNRNPAB, LENG8, CPSF7, XPO1, FBRS, GPC4, ZNF589, VASH2, ANKRD33B, ZNF646, KDM4B, ZNF609, MEX3C, TRAPPC10,
NUP205, ARHGAP4, NONO, PRRC2B, FBN3, FCMR, SNRNP200, ZNF318, IGF2BP3, AKNA, RCSD1, TYK2, LARP1, SSRP1, SEMA6A, SERBP1, KDM5C, NOP9, SMARCA4, JADE2, CLEC17A, TACC3, UPF1, UBE2O, ABI2,
KDM3B, SUGP2, PPP1R16B, PSIP1, YLPM1, PRAG1, PLCG1, BRD2, PRMT2IP, EIF3B, TMC8, DENND1C, CLN6, NCAPD2, MAP2K7, UBR5, CBS, GCN1, ZNF345, P2RY8, HIRA, CCDC88B, MAML1, MTA1, TFEB,
HHLA1, PPAN, AKAP17A, RELT, MYBL2, TET3, PRPF8, MAN2B1, CD22, DNM2, NDOR1, IKZF1, CLN8, BAX, TTC7A, HASPIN, KIF26A, CTDP1, HNRNPA2B1, GRB2, TBC1D1, SETDB1, CDCA5, SCAF4, ZNF496

Transcription factor: KDM2B (lysine demethylase 2B)
